Embryonic stem cell, Germ
Homo sapiens, CellMarker 2.0

Cell Ontology: CL:0002322
Tissue: Germ
Condition: normal

Marker genes (17):
- TRA-1-60: company (PMID )
- CDH1 (cadherin 1): reported as CD324; company (PMID )
- ITGA6 (integrin subunit alpha 6): reported as CD49f; company (PMID )
- CCR4 (C-C motif chemokine receptor 4): company (PMID )
- TNFRSF8 (TNF receptor superfamily member 8): reported as CD30; company (PMID )
- CD9 (CD9 molecule): company (PMID )
- TRA-1-81: company (PMID )
- GCTM-2: company (PMID )
- ABCG2 (ATP binding cassette subfamily G member 2 (JR blood group)): reported as CD338; company (PMID )
- CD24 (CD24 molecule): company (PMID )
- Frizzled-5: company (PMID )
- FUT4 (fucosyltransferase 4): reported as CD15; company (PMID )
- SSEA-3: company (PMID )
- SSEA-4: company (PMID )
- Podocalyxin: company (PMID )
- PROM1 (prominin 1): reported as CD133; company (PMID )
- ITGB1 (integrin subunit beta 1): reported as CD29; company (PMID )
